ZFHX3 (zinc finger homeobox 3)
Homo sapiens, ChEA3 tissue library, skin

Content: genes co-expressed with the factor in samples of this tissue

Co-expressed genes (300):
REPS2, ANKRD30BL, MYO15B, FGD3, WDR74, NBPF19, CIITA, WDFY4, PLEKHM1P1, NLRC5, DUX4L21, RP11-466P24.5, FAM90A13, KMT2D, STAB1, DUX4L25, ZNF354B, CLUHP11, ZZEF1, ARHGAP30, FCGBP, DRD5P2, SYNE3, AKNA, JAML,
PLCB2, TRPS1, OBSCN, ADCY7, TRIM15, VPS13D, PARVG, CCDC88B, TBC1D10C, SMG1P3, SIGLEC1, HECTD4, PIK3R5, AKAP13, RP11-492C2.1, KBTBD13, TIFAB, GSG1L, GOT2P1, RNF213, DNM1P47, HSPA7, NUTM2B, H6PD, IL10RA,
APOBR, CSF1R, OR6S1, TEP1, SLCO2B1, NOTCH2NLA, NPIPB4, FMNL1, SPI1, PSD4, ATP2A3, C11orf21, IKZF1, PCSK5, EVL, NBEAL2, CYTH4, NEFLP1, CTC-339O9.2, CD163, U51561.1, FCGR2C, ARHGAP45, RP11-52B19.8, IKBKB,
TYMP, TRAJ13, TSPOAP1, TRAF3IP3, E2F3P1, TRAJ45, SPTBN2, DOCK2, FGD2, DOCK8, SLAMF1, DUX4L4, TNXB, TRAJ25, CORO1A, ATG16L2, COL6A6, NCKAP1L, MLLT6, MTCO2P20, RASSF5, RASAL3, CARINH, COL6A5, NOTCH3,
HERC1, SNX20, ARHGAP9, NPIPB5, P2RY8, FOXK1, ARHGAP4, STARD9, UTRN, F13A1, CD74, EHMT1, ARHGEF10L, SMG1, MYO1F, MACF1, TRAJ20, NLRC3, ACAP1, LARP7P2, DLGAP3, PDSS1P1, FNBP1, TIGD1, RP11-822E23.5,
PIK3CG, TRAJ1, RALGAPA2, MPV17L, ALOX5, MYO18A, BLK, TRAJ19, TNRC18, MED13L, LDLRAD4, MYCBP2, PKD1, CFLAR, CBX7, SEMA4D, MRC1, PKD1P1, TRAJ26, LTB4R2, FAM166AP2, AC079753.4, CHFR, PTPRC, ZNF831,
CTD-2197M16.1, AC134915.1, NUMA1, HMCN2, HTT, SYNE2, DIP2A, NBPF10, TRAJ28, TRAJ18, RIMBP3, ARL10, FLT3, SYNE1, TNS1, CLEC10A, TOMM20P2, CD84, FCGR2B, SAMHD1, RP11-686D22.10, BRF1, RP11-15J23.1, TRAJ50, AC005255.6,
RP11-351O1.3, ADAMTS10, GRAMD4, GAK, CTHRC1P1, GVINP1, SASH3, JMJD7-PLA2G4B, PRKCH, SIRAL2, LINGO3, ABCA6, LSP1, EHBP1L1, TMEM63A, TRAJ9, ITGB2, TRAPPC12, RP11-263F14.3, HLA-V, FP325331.1, SACK1F, MTHFR, WDFY2, RP11-188C12.2,
ZNF276, TNK2, USP17L24, USP17L25, USP17L26, APOL6, IQSEC1, RASGRP1, CLEC16A, CXCR3, SON, KSR1, EVPL, TMC8, CCDC88C, RXRA, PSTPIP1, BTK, IL16, CD5, HIVEP3, HDAC4, TRAJ29, TRRAP, TRAJ3,
DUOX1, GRIFIN, ACSF3, MYO1G, TRAJ21, PRSS53, B4GALNT2, DBNL, ONECUT1, BIN2, HLA-E, ANKRD44, PIK3R6, AP000347.2, C3, FAM30B, ARHGAP27, PLA2G4F, TRAJ2, CARD14, PNRC1, TRAJ12, NCSTNP1, CD4, JAK2,
PPP1R12B, ABCA9, ANKRD12, IKZF3, TACC2, TRAJ14, TRAJ17, TRAJ5, CD2, CLEC2D, TRAJ16, TRAJ24, RP11-1094M14.8, SZT2, RASSF2, ELMO1, BLTP1, NOD2, TNFRSF1B, RESF1, KDM4B, RASA4, WIPF1, MROH1, LCP1,
HLA-DQA1, RALGDS, TRAJ33, ITGAM, ARID1B, CD3E, D2HGDH, ARHGEF6, BRD1, BIRC3, CTD-3187F8.15, KMT2A, MPEG1, ATXN3, RP11-731D1.3, SPOCK2, TENM4, IL2RG, ARHGAP42P3, ITK, ARHGAP25, TTC7B, APOL4, IL17RA, NAPSB
